microRNA set: RNA polymerase III type 1 promoter DNA binding
Species: Homo sapiens
Database: miEAA, miRPathDB GO Molecular function mature

microRNAs (1):
hsa-let-7c-5p
